Cell type: Neural cells, Notochord
Species: Ciona intestinalis
Database: singleCellBase
Subtypes: Eminens neurons
Papers: Comprehensive single-cell transcriptome lineages of a proto-vertebrate
Tissue: Notochord

Markers, PMID 31292549 (2):
GABAergic LOC778736
